Organism: Homo sapiens
Source: DisGeNET, curated associations
Class: Neoplastic Process

Associated genes (15):
- MYC (MYC proto-oncogene, bHLH transcription factor): score 0.39; CTD; 0 papers
- PBX1 (PBX homeobox 1): score 0.31; CTD; 2 papers
- ID3 (inhibitor of DNA binding 3): score 0.30; CTD; 2 papers
- PC (pyruvate carboxylase): score 0.30; CTD; 1 papers
- PIK3R1 (phosphoinositide-3-kinase regulatory subunit 1): score 0.30; CTD; 1 papers
- RET (ret proto-oncogene): score 0.30; CTD; 1 papers
- SMARCA4 (SWI/SNF related BAF chromatin remodeling complex subunit ATPase 4): score 0.30; CTD; 1 papers
- TCF3 (transcription factor 3): score 0.30; CTD; 2 papers
- ARID1A (AT-rich interaction domain 1A): score 0.30; CTD; 1 papers
- GNA13 (G protein subunit alpha 13): score 0.30; CTD; 1 papers
- CCT6B (chaperonin containing TCP1 subunit 6B): score 0.30; CTD; 1 papers
- FTCD (formimidoyltransferase cyclodeaminase): score 0.30; CTD; 1 papers
- BBC3 (BCL2 binding component 3): score 0.30; CTD; 1 papers
- SALL3 (spalt like transcription factor 3): score 0.30; CTD; 1 papers
- A4GALT (alpha 1,4-galactosyltransferase (P1PK blood group)): score 0.30; CTD; 1 papers

Disease: Burkitt Leukemia
UMLS: C4721444
